# NEURODEVELOPMENTAL DISORDER WITH BEHAVIORAL ABNORMALITIES, ABSENT SPEECH, AND HYPOTONIA

Organism: Rattus norvegicus
Source: Rat Genome Database disease ontology annotations
Evidence codes: ISO sequence orthology

An autosomal recessive disorder characterized by severely impaired intellectual and motor development, axial and peripheral hypotonia. Other features include poor overall growth, and joint hypermobility. Rare features include seizures, dystonia, spasticity, and nonspecific brain abnormalities.

Genes annotated directly (3):
- Tcf3 (transcription factor 3): ISO from ClinVar PMID:25741868
- Pak1 (p21 (RAC1) activated kinase 1): ISO from ClinVar PMID:25741868
- Ntng2 (netrin G2): ISO from OMIM; ISO from ClinVar PMID:25741868

Identifier: DOID:9006418
Synonyms: NEDBASH
Parent terms: is a Neurodevelopmental Disorders; is a Muscle Hypotonia; is a speech disorder
